Organism: Homo sapiens
Source: Gene Ontology annotations
Aspect: biological process
Evidence codes: IEA electronic annotation; ISS sequence or structural similarity; TAS traceable author statement

Genes annotated directly (5):
- SLC1A5 (solute carrier family 1 member 5): involved in, TAS (occurs in periportal region hepatocyte; part of intracellular glutamate homeostasis) PMID:21757002; IEA
- SLC38A1 (solute carrier family 38 member 1): involved in, ISS; ISS (part of glutamatergic neuron; part of GABAergic neuron); IEA
- SLC38A2 (solute carrier family 38 member 2): involved in, ISS; IEA
- SLC38A3 (solute carrier family 38 member 3): involved in, ISS; IEA
- SLC38A5 (solute carrier family 38 member 5): involved in, ISS; IEA

GO term: L-glutamine import across plasma membrane
The directed movement of L-glutamine from outside of a cell, across the plasma membrane and into the cytosol.
Identifier: GO:1903803
Synonyms: L-glutamine import into cell; L-glutamine uptake
Parent terms: is a L-glutamine transport; is a amino acid import across plasma membrane; is a L-alpha-amino acid transmembrane transport
